Organism: Homo sapiens
Source: Harmonizome dataset Pathway Commons Protein-Protein Interactions
Set type: interacting protein
Association: protein-protein associations from low-throughput or high-throughput protein-protein interaction data
Measurement: association by data aggregation

Genes (29):
ATP6AP1, ATP6AP2, CALML5, ECE1, ELAVL1, HLA-B, HNRNPU, IKBKE, LEMD2, NPTN, NRF1, NUCLEOLIN, OXCT1, PGAM5, PLAUR, PLIN3, PRKAB1, S100A7, SCAF4, SELENBP1, SEPTIN9, SLC25A3, TMEM9, TUBA1A, TUBA1C,
TUBA3C, TUBA3E, UBC, VHL

Set: VMA21
VMA21 vacuolar H+-ATPase homolog (S. cerevisiae). This gene encodes a chaperone for assembly of lysosomal vacuolar ATPase.[provided by RefSeq, Jul 2012] (NCBI Entrez Gene Database, 203547)
Link: http://www.ncbi.nlm.nih.gov/gene/203547
